Compound: WAY-346343
Species: Homo sapiens
Database: Probes & Drugs

Targets (4):
- ALDH1A1 (aldehyde dehydrogenase 1 family member A1): biochemical pActivity 4.5
- GAA (alpha glucosidase): biochemical pActivity 4.3
- HPGD (15-hydroxyprostaglandin dehydrogenase): biochemical pActivity 4.75
- KDM4E (lysine demethylase 4E): biochemical pActivity 4.5
